# R8AL(WBbt:0003994)

Organism: Caenorhabditis elegans
Source: WormEnrichr library Anatomic Associations WormBase 2018
Set type: genes associated with an anatomical structure

Genes (27):
arl-13, arl-6, bbs-1, bbs-2, bbs-5, bbs-8, ceh-13, che-13, che-2, dmd-3, dop-4, eat-20, ida-1, ins-2, ldb-1, lov-1, mab-20, mab-21, mab-23, mab-3, mec-6, osm-12, osm-5, pkd-2, sop-3,
ten-1, unc-130
